Organism: Homo sapiens
Source: Harmonizome dataset HMDB Metabolites of Enzymes
Set type: metabolite
Association: protein-metabolite associations by manual literature curation
Measurement: association by literature curation

Genes (34):
- APOA1 (apolipoprotein A1)
- APOA4 (apolipoprotein A4)
- APOA5 (apolipoprotein A5)
- APOB (apolipoprotein B)
- APOC3 (apolipoprotein C3)
- APOE (apolipoprotein E)
- CD36 (CD36 molecule (CD36 blood group))
- CEL (carboxyl ester lipase)
- CES1 (carboxylesterase 1)
- CETP (cholesteryl ester transfer protein)
- CPT1A (carnitine palmitoyltransferase 1A)
- CPT1B (carnitine palmitoyltransferase 1B)
- CPT2 (carnitine palmitoyltransferase 2)
- DGAT1 (diacylglycerol O-acyltransferase 1)
- DGAT2 (diacylglycerol O-acyltransferase 2)
- LIPA (lipase A, lysosomal acid type)
- LIPC (lipase C, hepatic type)
- LIPE (lipase E, hormone sensitive type)
- LIPF (lipase F, gastric type)
- LIPG (lipase G, endothelial type)
- LPL (lipoprotein lipase)
- MGLL (monoglyceride lipase)
- MOGAT1 (monoacylglycerol O-acyltransferase 1)
- MOGAT2 (monoacylglycerol O-acyltransferase 2)
- MOGAT3 (monoacylglycerol O-acyltransferase 3)
- MTTP (microsomal triglyceride transfer protein)
- P4HB (prolyl 4-hydroxylase subunit beta)
- PLB1 (phospholipase B1)
- PNLIP (pancreatic lipase)
- PNLIPRP1 (pancreatic lipase related protein 1)
- PNLIPRP2 (pancreatic lipase related protein 2 (gene/pseudogene))
- PNPLA3 (patatin like domain 3, 1-acylglycerol-3-phosphate O-acyltransferase)
- PNPLA4 (patatin like domain 4, phospholipase and triacylglycerol lipase)
- SLC27A1 (solute carrier family 27 member 1)

Gene set: TG(18:0/20:2n6/20:3(5Z,8Z,11Z))
Link: http://www.hmdb.ca/metabolites/HMDB45136
